Organism: Drosophila melanogaster
Source: FlyBase phenotype annotations (phenotypic class, or the anatomical structure affected)
Aspect: phenotypic class

Genes whose perturbation gives this phenotype (111):
- mir-304 (mir-304 stem loop): mir-304<KO> PMID:25535920
- Topors (Topoisomerase I-interacting protein): Topors<f05115> (recessive) PMID:21900273; Topors<Z4522> (recessive) PMID:21900273
- ms(2)neo4 (ms(2)neo4): ms(2)neo4<1> (recessive)
- l(1)10Bh (lethal (1) 10Bh): l(1)10Bh<3ms>; l(1)10Bh<1>
- Polr2A (RNA polymerase II subunit A): Polr2A<ts> (recessive, heat sensitive) PMID:6819424
- ctp (cut up): ctp<ins1> PMID:15020714; ctp<DIIA82> PMID:15020714; ctp<exc39> PMID:15020714
- lobo (lost boys): lobo<lobo> (recessive) PMID:21289096
- lncRNA:CR44412 (long non-coding RNA:CR44412): lncRNA:CR44412<KO> PMID:27516619
- lncRNA:CR42858 (long non-coding RNA:CR42858): lncRNA:CR42858<KO> PMID:27516619
- Dlc90F (Dynein light chain 90F): Dlc90F<EP3634> (recessive) PMID:11405626
- lncRNA:TS1 (long noncoding RNA: testis-specific 1): lncRNA:TS1<KO> PMID:27516619
- Osbp (Oxysterol binding protein): Osbp<1> PMID:20943709
- Pen (Pendulin): Pen<D14> PMID:12435357; Pen<D3> PMID:12435357
- lncRNA:CR45362 (long non-coding RNA:CR45362): lncRNA:CR45362<KO> PMID:33720346
- Rpn11 (Regulatory particle non-ATPase 11): Rpn11<KO> (dominant, progressive) PMID:33177084
- Prosalpha6T (Proteasome alpha6 subunit, Testis-specific): Prosα6T<KO> (dominant, progressive) PMID:33177084
- mle (maleless): mle<DQIH.Tag:HA> PMID:9133666
- Pkd2 (Polycystic kidney disease 2): Pkd2<ko2>; Pkd2<ko2> PMID:14680633; Pkd2<ko67> PMID:14680633; 4 more
- CG12069 (uncharacterized protein): CG12069<X1>
- ord (orientation disruptor): ord<ys91> (recessive) PMID:15126399
- Gfrl (Glial cell line-derived neurotrophic family receptor-like): Gfrl<del> (recessive) PMID:23284846
- bam (bag of marbles): bam<tub3'.Tag:HA> PMID:23154414
- Hsc70-4 (Heat shock protein 70 cognate 4): Hsc70-4<Tag:FLAG> (progressive) PMID:33177084
- lncRNA:CR44420 (long non-coding RNA:CR44420): lncRNA:CR44420<KO> PMID:27516619
- armi (armitage): armi<1> PMID:15035985; armi<72.1> PMID:15035985
- Su(var)3-3 (Suppressor of variegation 3-3): Su(var)3-3<15> (recessive); Su(var)3-3<23> (recessive); Su(var)3-3<17> (recessive); 22 more
- Fs (Follistatin): Fs<null> PMID:34363758
- lncRNA:CR43282 (long non-coding RNA::CR43282): lncRNA:CR43282<KO> PMID:27516619
- ms(3)neo5 (ms(3)neo5): ms(3)neo5<1> (recessive)
- gor (gorp): gor<1> PMID:8244010
- Decay (Death executioner caspase related to Apopain/Yama): Decay<d07129> PMID:21120926
- Fam92 (Fam92): Fam92<1> PMID:31821146
- Kpc2 (Kip1 ubiquitination-promoting complex subunit 2): Kpc2<1> PMID:33378371
- lncRNA:TS2 (long noncoding RNA: testis-specific 2): lncRNA:TS2<KO> PMID:27516619
- lncRNA:CR44344 (long non-coding RNA:CR44344): lncRNA:CR44344<KO> PMID:27516619
- spn-E (spindle E): spn-E<1> PMID:15035985
- POLDIP2 (Polymerase (DNA-directed), delta interacting protein 2): POLDIP2<del> (progressive) PMID:39934414
- lncRNA:TS3 (long noncoding RNA: testis-specific 3): lncRNA:TS3<KO> PMID:27516619
- chic (chickadee): chic<10> (recessive) PMID:8244010; chic<14> (recessive) PMID:8244010
- Roc1b (Regulator of cullins 1b): Roc1b<F28M> PMID:15331761
- achi (achintya): achi<EP2107> PMID:12756170
- Prtl99C (Protamine-like 99C): Prtl99C<MI10224> PMID:26673329
- Acp36DE (Accessory gland protein 36DE): Acp36DE<N1> (recessive) PMID:10511562
- cutlet (cutlet): cutlet<unspecified> PMID:11161570
- mir-283 (mir-283 stem loop): mir-283<KO> PMID:25535920
- ms(2)42D: ms(2)42D<09967> PMID:8244010
- Trap1 (Trap1): Trap1<Δ4> PMID:25265088
- ptl (pointless): ptl<1> PMID:8244010
- lncRNA:CR45542 (long non-coding RNA:CR45542): lncRNA:CR45542<KO> PMID:27516619
- Cp110 (Centriolar coiled coil protein 110kDa): Cp110<Δ> PMID:32589908
- wa (warty): wa<1>
- Rac1 (Rac1): Rac1<J11> PMID:15169836
- Pcyt1 (Phosphocholine cytidylyltransferase 1): Pcyt1<16919> PMID:34506510
- mt:CoII (mitochondrial Cytochrome c oxidase subunit II): mt:CoII<G177S> (temperature conditional) PMID:27481326
- orb2 (orb2): orb2<R> PMID:34473243; orb2<d01793> PMID:23209437; orb2<e01925> PMID:23209437; 1 more
- S-Lap1 (Sperm-Leucylaminopeptidase 1): S-Lap1<Δ7> (dominant) PMID:30802236
- Cdk1 (Cyclin-dependent kinase 1): Cdk1<Y15F.UASp.Venus> PMID:27170181
- S-Lap4 (Sperm-Leucylaminopeptidase 4): S-Lap4<MB11296> (recessive) PMID:30802236
- lncRNA:CR43753 (long non-coding RNA:CR43753): lncRNA:CR43753<KO> PMID:27516619
- fs(3)G2 (female sterile (3) G2): fs(3)G2<1>
- CG12104 (uncharacterized protein): Tox4<null> PMID:40347473
- atlas (atlas): atlas<62> (recessive) PMID:34478447; atlas<86> (recessive) PMID:34478447; atlas<52> (recessive) PMID:34478447
- dod (dodo): dod<EY03779> PMID:34525372
- rump (rumpelstiltskin): rump<1> PMID:18234721
- Cep97 (Centrosomal protein 97kDa): Cep97<Δ> PMID:32589908
- t-Grip91 (testis-specific gamma-tubulin ring protein 91): t-Grip91<MI05374> (recessive) PMID:34660584
- CG7601 (uncharacterized protein): CG7601<KO> PMID:39739532
- Bar (Bar): Bar<36b>
- lncRNA:CR42859 (long non-coding RNA:CR42859): lncRNA:CR42859<KO> PMID:27516619
- mod (modulo): mod<07570> (recessive) PMID:10880488
- tha (thin arched): tha<1>
- msg (missing): msg<1>
- loqs (loquacious): loqs<f00791> PMID:18634873; loqs<f00791> PMID:15985611; loqs<f00791> PMID:15918770
- Septin2 (Septin 2): Septin2<2> PMID:24433211; Septin2<1> PMID:24433211
- chico (chico): chico<1> (recessive)
- Hsp60C (Heat shock protein 60C): Hsp60C<Tag:FLAG> (progressive) PMID:33177084
- Dnaaf4 (Dynein axonemal assembly factor 4): Dnaaf4<null> PMID:35873488
- Hcf (Host cell factor): Hcf<HR1> PMID:22174740
- OdsH (Ods-site homeobox): OdsH<0> PMID:23229314
- su(sable) (suppressor of sable): su(sable)<3> (recessive) PMID:2503417; su(sable)<35> (recessive) PMID:2503417
- loco (locomotion defects): loco<358> PMID:18387173; loco<318> PMID:18387173; loco<455> PMID:18387173; 2 more
- Cyt-c-d (Cytochrome c distal): Cyt-c-d<EP2049> PMID:12737804
- Blm (Bloom syndrome helicase): Blm<D2> (dominant) PMID:11283371
- CG43167 (uncharacterized protein): kj<Δ> (recessive) PMID:39903197
- Sirt2 (Sirtuin 2): Sirt2<5B-2-35> PMID:32589908
- ome (omega): ome<1> PMID:17119608
- bol (boule): bol<M-introns.KO> (progressive, heat sensitive) PMID:33177084; bol<intron3.KO> (progressive, heat sensitive) PMID:33177084
- Incenp (Inner centromere protein): Incenp<QA26> PMID:16824953
- lncRNA:CR44585 (long non-coding RNA:CR44585): lncRNA:CR44585<KO> PMID:27516619
- CG9222 (uncharacterized protein): Tssk2<KO> PMID:40335644
- Klp3A (Kinesin-like protein at 3A): Klp3A<6> PMID:7730406; Klp3A<3> PMID:7730406
- mir-927 (mir-927 stem loop): mir-927<KO> PMID:25535920
- bai (baiser): bai<1> (recessive) PMID:15327786
- Atat (alpha-tubulin acetylase): Atat<KO> PMID:32589908; Atat<MI10200> PMID:32589908
- ix (intersex): ix<5> (heat sensitive) PMID:12448853
- pto (pistachio): pto<1> PMID:8244010
- CkIIbeta (Casein kinase II beta subunit): CkIIβ<mbuP1> PMID:16530986
- eca (eclair): eca<1> (recessive) PMID:15327786; eca<2> (recessive) PMID:15327786
- Gp150 (Gp150): Gp150<unspecified> PMID:11867535
- InR (Insulin-like receptor): InR<E19> PMID:11292875
- abt (abnormal tergites): abt<1>
- lncRNA:CR43416 (long non-coding RNA:CR43416): lncRNA:CR43416<KO> PMID:27516619
- fru (fruitless): fru<4> (recessive) PMID:10655225; fru<1> (recessive) PMID:10655225; fru<3> (recessive) PMID:10655225
- lncRNA:CR44371 (long non-coding RNA:CR44371): lncRNA:CR44371<KO> PMID:27516619
- lncRNA:TS23: lncRNA:TS23<KO> PMID:27516619
- bmm (brummer): bmm<1> PMID:31961851
- gro (groucho): gro<BFP2> PMID:1638995
- nesd (nessun dorma): nesd<EY08338> PMID:21187330
- mlt (mulet): mlt<G18151> PMID:23121292
- clu (clueless): clu<d00713> PMID:19638420
- CG4045 (uncharacterized protein): Mettl1<KO2> PMID:39317727; Mettl1<KO1> PMID:39317727

Phenotype: male semi-sterile
A phenotype that is a reduction in the ability of males to produce fertilized eggs as a result of mating to below 50% of wild-type.
Identifier: FBcv:0000371
Parent terms: is a semi-sterile
